# chromatin silencing by small RNA (GO:0031048)

Organism: Caenorhabditis elegans
Source: WormEnrichr library GO Biological Process GeneRIF
Set type: genes linked to the term through PubMed papers that mention both

Genes (13):
ire-1 lin-35 nrde-4 nrde-3 sid-1 hsp-16.1 nrde-1 nrde-2 lem-2 hen-1 morc-1 csr-1 hmg-1.2
